Organism: Homo sapiens
Source: Probes & Drugs

Targets (10):
- ALDH1A1 (aldehyde dehydrogenase 1 family member A1): biochemical pActivity 4.4
- CYP2C19 (cytochrome P450 family 2 subfamily C member 19): biochemical pActivity 5.1
- CYP2D6 (cytochrome P450 family 2 subfamily D member 6 (gene/pseudogene)): biochemical pActivity 4.4
- CYP3A4 (cytochrome P450 family 3 subfamily A member 4): biochemical pActivity 5.3
- HTT (huntingtin): biochemical pActivity 4.45
- MAPT (microtubule associated protein tau): biochemical pActivity 4.65
- MCOLN3 (mucolipin TRP cation channel 3): cellular pActivity 5.46
- POLB (DNA polymerase beta): biochemical pActivity 4.05
- RORC (RAR related orphan receptor C): biochemical pActivity 4.53
- TIMM10 (translocase of inner mitochondrial membrane 10): biochemical pActivity 4.73

Compound: PD232701
